# abolished DNA 5'-adenosine monophosphate hydrolase activity

Organism: Schizosaccharomyces pombe
Source: PomBase single-locus phenotype annotations

A molecular function phenotype in which DNA 5'-adenosine monophosphate hydrolase activity is absent.

Genes whose perturbation gives this phenotype (2):
- hnt3 (aprataxin-like protein): hnt3-H165E (amino_acid_mutation, Not assayed or wild type, Enzyme assay data) PMID:21984210; hnt3-K67E (amino_acid_mutation, Not assayed or wild type, Enzyme assay data) PMID:21984210; hnt3-H147N (amino_acid_mutation, Not assayed or wild type, Enzyme assay data) PMID:21984210
- ptc1 (serine/threonine protein phosphatase PP2C catalytic subunit Ptc1): ptc1delta (deletion, microscopy) PMID:25552606

Identifier: FYPO:0002492
Synonyms: DNA 5'-adenosine monophosphate hydrolase activity abolished
Parent terms: is a abolished catalytic activity; is a abnormal DNA 5'-adenosine monophosphate hydrolase activity
